5-HT 3A receptor (HTR3A)
Therapeutic Target Database, successful target

Gene: HTR3A
Synonyms: Serotonin-gated ion channel receptor; Serotonin receptor 3A; HTR3; 5HT3R; 5-hydroxytryptamine receptor 3A; 5-HT3RA; 5-HT3A; 5-HT3-A; 5-HT 3A
Class: GPCR rhodopsin
Function: This is one of the several different receptors for 5-hydroxytryptamine (serotonin), a biogenic hormone that functions as a neurotransmitter, a hormone, and a mitogen. This receptor is a ligand-gated ion channel, which when activated causes fast, depolarizing responses in neurons. It is a cation-specific, but otherwise relatively nonselective, ion channel.

Drugs by highest clinical status
Approved: Dolasetron (antagonist); Palonosetron (antagonist); Alosetron (antagonist); Tropisetron (antagonist); Procaine (antagonist); Levetiracetam (antagonist); Palonosetron + fosnetupitant (antagonist)
Phase 3: Cilansetron (modulator)
Discontinued in Phase 3: BEMESETRON (inhibitor)
Discontinued in Phase 2: YM-114 (antagonist); Norcisapride (inhibitor)
Preclinical: ATI-17000 (antagonist)
Terminated: AS-8112 (antagonist); BP4.879a (antagonist)
Investigative: 5-hydroxyindole (modulator (allosteric modulator)); TMB-8 (blocker (channel blocker)); 1-(biphenyl-4-yl)-3-(4-(piperidin-1-yl)butyl)urea (inhibitor); 10,11-dihydro-5H-dibenzo[b,f]azepine (inhibitor); 4-Benzoxazo-2-yl-1,4-diazabicyclo[3.2.2]nonane (inhibitor); 3alpha-(2'-Indolecarbonyloxy)-nortropane (inhibitor); FLUPENTIXOLE (inhibitor); [3H]ramosetron (antagonist); 3alpha-(1'-Methyl-2'-Indolecarbonyloxy)-tropane (inhibitor); [3H]GR65630 (antagonist); [3H](S)-zacopride (antagonist); BRL-24682 (inhibitor); 6-(4-Methyl-piperazin-1-yl)-phenanthridine (inhibitor); trichloroethanol (modulator (allosteric modulator)); (4-Quinolin-2-ylpiperazin-1-yl)acetic Acid (inhibitor); 1-phenylbiguanide (agonist); (S)-zacopride (antagonist); PH-709829 (inhibitor); 2-(4-Benzyl-piperazin-1-yl)-benzothiazole (inhibitor); [3H]granisetron (antagonist); meta-chlorphenylbiguanide (agonist); 2-(1H-Imidazol-4-ylmethyl)-4-phenyl-thiazole (inhibitor); CP-810123 (inhibitor); bilobalide (blocker (channel blocker)); 2-(4-Methyl-piperazin-1-yl)-quinoline (inhibitor); 4-((naphthalen-2-yloxy)methyl)piperidine (inhibitor); MESULERGINE (inhibitor); 7-(piperidin-4-ylmethoxy)-2-naphthonitrile (inhibitor); QUIPAZINE (inhibitor); 5-chloro-3,4-dihydroquinazolin-2-amine (inhibitor); 2-methyl-5-HT (agonist); 5,6-dichloro-3,4-dihydroquinazolin-2-amine (inhibitor); SEROTONIN (inhibitor); A-987306 (inhibitor); 4-(4-butylpiperidin-1-yl)-1-o-tolylbutan-1-one (inhibitor)
